brain ependyma
Mus musculus, Alliance of Genome Resources curated wild-type expression

Identifier: EMAPA:35183
Parent terms: is a ependyma; part of brain
Child terms with annotated genes: ventricle ependyma (73)
Aspect: anatomical structure

Genes expressed here (63):
- 1700012B09Rik (RIKEN cDNA 1700012B09 gene): (TS28, RNA in situ) PMID:28666954
- Adcy3 (adenylate cyclase 3): (TS28, immunohistochemistry) PMID:30692915; (TS26, immunohistochemistry) PMID:30692915
- Ca10 (carbonic anhydrase 10): (TS28, immunohistochemistry) PMID:12531530
- Ca11 (carbonic anhydrase 11): (TS28, immunohistochemistry) PMID:12531530
- Ca8 (carbonic anhydrase 8): (TS28, immunohistochemistry) PMID:12531530
- Ccdc39 (coiled-coil domain containing 39): (TS24, RNA in situ) PMID:21131972
- Cfap161 (cilia and flagella associated protein 161): (TS28, RNA in situ) PMID:34172766; (TS25, immunohistochemistry) PMID:34172766; 1 more
- Cfap206 (cilia and flagella associated protein 206): (TS28, RNA in situ) PMID:32376681
- Chst11 (carbohydrate sulfotransferase 11): (TS28, RNA in situ) PMID:18079434
- Chst14 (carbohydrate sulfotransferase 14): (TS28, RNA in situ) PMID:18079434
- Chst3 (carbohydrate sulfotransferase 3): (TS28, RNA in situ) PMID:18079434
- Chst7 (carbohydrate sulfotransferase 7): (TS28, RNA in situ) PMID:18079434
- Ctnnb1 (catenin beta 1): (TS26, immunohistochemistry) PMID:30692915; (TS28, immunohistochemistry) PMID:30692915
- Ddo (D-aspartate oxidase): (TS28, RNA in situ) PMID:26961959
- Dnal1 (dynein, axonemal, light chain 1): (TS28, RNA in situ) PMID:15845866
- Ecrg4 (ECRG4 augurin precursor): (TS28, RNA in situ) PMID:21349154
- Efhc1 (EF-hand domain (C-terminal) containing 1): (TS28, immunohistochemistry) PMID:18164683; (TS27, immunohistochemistry) PMID:18164683
- Epha2 (Eph receptor A2): (TS21, RNA in situ) PMID:7609620
- Epha4 (Eph receptor A4): (TS23, RNA in situ) PMID:7609620
- Foxj1 (forkhead box J1): (TS28, immunohistochemistry) PMID:10423398
- Foxo6 (forkhead box O6): (TS28, RNA in situ) PMID:12857750
- Fxn (frataxin): (TS28, RNA in situ) PMID:9241270
- Gaa (glucosidase, alpha, acid): (TS28, RNA in situ) PMID:10233847
- Ift38 (intraflagellar transport 38): (TS28, knock-in reporter) PMID:23351563
- Kcnk1 (potassium channel, subfamily K, member 1): (TS28, RNA in situ) PMID:15226823
- Lifr (LIF receptor alpha): (TS28, knock-in reporter) PMID:7501019; (TS27, knock-in reporter) PMID:7501019
- Limk2 (LIM domain kinase 2): (TS28, immunohistochemistry) PMID:16399995
- Lmo4 (LIM domain only 4): (TS28, immunohistochemistry) PMID:15805422
- Macf1 (microtubule-actin crosslinking factor 1): (TS22, RNA in situ) PMID:10601340
- Magi3 (membrane associated guanylate kinase, WW and PDZ domain containing 3): (TS28, immunohistochemistry) PMID:15652357
- Mtss1 (MTSS I-BAR domain containing 1): (TS28, RNA in situ) PMID:12482861
- Myb (Myb proto-oncogene, transcription factor): (TS28, immunohistochemistry) PMID:26829751
- Myoc (myocilin): (TS28, RNA in situ) PMID:10320784
- Nhs (NHS actin remodeling regulator): (TS27, immunohistochemistry) PMID:19447104
- Ntn1 (netrin 1): (TS28, knock-in reporter) PMID:21545793
- Pitpnc1 (phosphatidylinositol transfer protein, cytoplasmic 1): (TS28, RNA in situ) PMID:12562526
- Pkd1 (polycystin 1, transient receptor potential channel interacting): (TS27, immunohistochemistry) PMID:9140045
- Pnpla6 (patatin-like phospholipase domain containing 6): (TS28, RNA in situ) PMID:10640712
- Prom1 (prominin 1): (TS26, immunohistochemistry) PMID:30692915; (TS28, immunohistochemistry) PMID:30692915; 1 more
- Psap (prosaposin): (TS28, RNA in situ) PMID:7992842
- Ptbp1 (polypyrimidine tract binding protein 1): (TS28, RNA in situ) PMID:11231079
- Rgma (repulsive guidance molecule family member A): (TS22, RNA in situ) PMID:14985445
- Rnd3 (Rho family GTPase 3): (TS28, knock-in reporter) PMID:23630292
- S100b (S100 protein, beta polypeptide, neural): (TS28, immunohistochemistry) PMID:18829436
- Saxo6 (stabilizer of axonemal microtubules 6): (TS28, RNA in situ) PMID:15226823
- Scel (sciellin): (TS28, immunohistochemistry) PMID:11112355
- Sirt1 (sirtuin 1): (TS28, immunohistochemistry) PMID:18829436
- Slc17a5 (solute carrier family 17 (anion/sugar transporter), member 5): (TS28, immunohistochemistry) PMID:16023578
- Slc30a3 (solute carrier family 30 (zinc transporter), member 3): (TS28, RNA in situ) PMID:12401442; (TS27, RNA in situ) PMID:12401442
- Slc38a3 (solute carrier family 38, member 3): (TS28, RNA in situ) PMID:15226823
- Synm (synemin, intermediate filament protein): (TS25, immunohistochemistry) PMID:16817202; (TS27, immunohistochemistry) PMID:16817202; 1 more
- Tbcb (tubulin folding cofactor B): (TS28, immunohistochemistry) PMID:17217416
- Tead2 (TEA domain family member 2): (TS23, RNA in situ) PMID:9502435
- Tead3 (TEA domain family member 3): (TS23, RNA in situ) PMID:9502435
- Tgfa (transforming growth factor alpha): (TS28, immunohistochemistry) PMID:15652357
- Tpbg (trophoblast glycoprotein): (TS27, immunohistochemistry) PMID:15977177
- Trmt1l (tRNA methyltransferase 1 like): (TS28, knock-in reporter) PMID:17198746; (TS27, knock-in reporter) PMID:17198746
- Tubb4a (tubulin, beta 4A class IVA): (TS28, immunohistochemistry) PMID:10423398
- Tubb4b (tubulin, beta 4B class IVB): (TS28, immunohistochemistry) PMID:10423398
- Uri1 (URI1, prefoldin-like chaperone): (TS28, immunohistochemistry) PMID:9878255
- Usp29 (ubiquitin specific peptidase 29): (TS28, RNA in situ) PMID:10958632
- Ust (uronyl-2-sulfotransferase): (TS28, RNA in situ) PMID:18079434
- Zfp385b (zinc finger protein 385B): (TS28, RNA in situ) PMID:15226823

Further genes annotated to more specific terms (63):
- Fgfr3 (fibroblast growth factor receptor 3)
- Dvl2 (dishevelled segment polarity protein 2)
- Bace2 (beta-site APP-cleaving enzyme 2)
- Naa25 (N(alpha)-acetyltransferase 25, NatB auxiliary subunit)
- Prokr2 (prokineticin receptor 2)
- Atxn3 (ataxin 3)
- Elmo3 (engulfment and cell motility 3)
- Fzd6 (frizzled class receptor 6)
- Ckap2l (cytoskeleton associated protein 2-like)
- Naa20 (N(alpha)-acetyltransferase 20, NatB catalytic subunit)
- Perl
- Rai1 (retinoic acid induced 1)
- Ccdc88c (coiled-coil domain containing 88C)
- Gas1 (growth arrest specific 1)
- Elmo2 (engulfment and cell motility 2)
- Fjx1 (four jointed box 1)
- Cfap144 (cilia and flagella associated protein 144)
- Ctnnd2 (catenin delta 2)
- Abca1 (ATP-binding cassette, sub-family A member 1)
- Fzd3 (frizzled class receptor 3)
- Cd24a (CD24a antigen)
- Gfap (glial fibrillary acidic protein)
- Crnde (colorectal neoplasia differentially expressed, non-protein coding)
- Rarb (retinoic acid receptor, beta)
- Fgfr1 (fibroblast growth factor receptor 1)
- Rarg (retinoic acid receptor, gamma)
- Dmrta2 (doublesex and mab-3 related transcription factor like family A2)
- Ntrk2 (neurotrophic tyrosine kinase, receptor, type 2)
- Aqp4 (aquaporin 4)
- Crocc (ciliary rootlet coiled-coil, rootletin)
- Fgfr2 (fibroblast growth factor receptor 2)
- E2f4 (E2F transcription factor 4)
- Lrrk2 (leucine-rich repeat kinase 2)
- Tead1 (TEA domain family member 1)
- Msi2 (musashi RNA-binding protein 2)
- Rara (retinoic acid receptor, alpha)
- Tspyl2 (TSPY-like 2)
- Afdn (afadin, adherens junction formation factor)
- Vegfa (vascular endothelial growth factor A)
- Trim71 (tripartite motif-containing 71)
- Anks1 (ankyrin repeat and SAM domain containing 1)
- Zeb2 (zinc finger E-box binding homeobox 2)
- Sparc (secreted acidic cysteine rich glycoprotein)
- Dkk3 (dickkopf WNT signaling pathway inhibitor 3)
- Nectin3 (nectin cell adhesion molecule 3)
- Fgfr4 (fibroblast growth factor receptor 4)
- Gpr50 (G-protein-coupled receptor 50)
- Nes (nestin)
- Timp2 (tissue inhibitor of metalloproteinase 2)
- Abca2 (ATP-binding cassette, sub-family A member 2)
- Dmd (dystrophin, muscular dystrophy)
- Slc2a4 (solute carrier family 2 (facilitated glucose transporter), member 4)
- Cilk1 (ciliogenesis associated kinase 1)
- Shroom2 (shroom family member 2)
- Slc1a3 (solute carrier family 1 (glial high affinity glutamate transporter), member 3)
- Notch1 (notch 1)
- Fasl (Fas ligand)
- Msi1 (musashi RNA-binding protein 1)
- Sybu (syntabulin (syntaxin-interacting))
- Efna5 (ephrin A5)
- Lrp10 (low-density lipoprotein receptor-related protein 10)
- Fam3c (FAM3 metabolism regulating signaling molecule C)
- Yap1 (yes-associated protein 1)
